Gene list: GOBP_POSITIVE_REGULATION_OF_ACTIN_FILAMENT_POLYMERIZATION
Species: Homo sapiens
Database: MSigDB 2026.2.Hs, GO biological process
Description: positive regulation of actin filament polymerization
Exact source: GO:0030838

Members (43):
- PYCARD (PYD and CARD domain containing)
- CCL26 (C-C motif chemokine ligand 26)
- CDC42EP4 (CDC42 effector protein 4)
- FCHSD1 (FCH and double SH3 domains 1)
- CCL24 (C-C motif chemokine ligand 24)
- TENM1 (teneurin transmembrane protein 1)
- WASHC2C (WASH complex subunit 2C)
- PRKCE (protein kinase C epsilon)
- BAIAP2L2 (BAR/IMD domain containing adaptor protein 2 like 2)
- CARMIL2 (capping protein regulator and myosin 1 linker 2)
- CCL21 (C-C motif chemokine ligand 21)
- EVL (Enah/Vasp-like)
- BAG4 (BAG cochaperone 4)
- NCK2 (NCK adaptor protein 2)
- CCL11 (C-C motif chemokine ligand 11)
- CDC42EP5 (CDC42 effector protein 5)
- CSF3 (colony stimulating factor 3)
- BAIAP2 (BAR/IMD domain containing adaptor protein 2)
- NCKAP1L (NCK associated protein 1 like)
- PFN2 (profilin 2)
- PFN1 (profilin 1)
- CCR7 (C-C motif chemokine receptor 7)
- CRACD (capping protein inhibiting regulator of actin dynamics)
- BIN1 (bridging integrator 1)
- BAIAP2L1 (BAR/IMD domain containing adaptor protein 2 like 1)
- SNX9 (sorting nexin 9)
- ARF6 (ARF GTPase 6)
- HCK (HCK proto-oncogene, Src family tyrosine kinase)
- FER (FER tyrosine kinase)
- LMOD2 (leiomodin 2)
- VASP (vasodilator stimulated phosphoprotein)
- CTTN (cortactin)
- LMOD1 (leiomodin 1)
- CDC42EP3 (CDC42 effector protein 3)
- NCK1 (NCK adaptor protein 1)
- ALOX15 (arachidonate 15-lipoxygenase)
- NCKAP1 (NCK associated protein 1)
- CARMIL1 (capping protein regulator and myosin 1 linker 1)
- CDC42EP2 (CDC42 effector protein 2)
- CDC42EP1 (CDC42 effector protein 1)
- PTK2B (protein tyrosine kinase 2 beta)
- C15orf62 (chromosome 15 open reading frame 62)
- FCHSD2 (FCH and double SH3 domains 2)
